scoliosis
Mus musculus, Mouse Genome Informatics, Mammalian Phenotype annotations of single-gene genotypes

lateral and rotational curvature of the spine

Identifier: MP:0000161
Parent terms: is a abnormal spine curvature
Child terms with annotated genes: kyphoscoliosis (30)

Genes whose perturbation gives this phenotype (47):
- Crebbp (CREB binding protein): Crebbp<Gt(U-San)112Imeg>/Crebbp<+> PMID:9949198; Crebbp<tm1Sis>/Crebbp<+> PMID:9294190
- Spg7 (SPG7, paraplegin matrix AAA peptidase subunit): Spg7<tm1Eir>/Spg7<tm1Eir> PMID:14722615
- Trex1 (three prime repair exonuclease 1): Trex1<em1(IMPC)Ccpcz>/Trex1<em1(IMPC)Ccpcz>
- Lasp1 (LIM and SH3 protein 1): Lasp1<Tg(Col1a1-lacZ)1Ngma>/Lasp1<Tg(Col1a1-lacZ)1Ngma> PMID:12438746; Lasp1<Tg(Col1a1-lacZ)1Ngma>/Lasp1<Tg(Col1a1-lacZ)1Ngma> PMID:19378260
- Ssr2 (signal sequence receptor, beta): Ssr2<tm1b(EUCOMM)Wtsi>/Ssr2<tm1b(EUCOMM)Wtsi>
- Sik3 (SIK family kinase 3): Sik3<tm1Htake>/Sik3<tm1Htake> PMID:22318228
- Foxn3 (forkhead box N3): Foxn3<Gt(XE749)Byg>/Foxn3<Gt(XE749)Byg> PMID:20691664
- Phospho1 (phosphatase, orphan 1): Phospho1<m1Jlm>/Phospho1<m1Jlm> PMID:20684022
- Tfap2a (transcription factor AP-2, alpha): Tfap2a<tm1Will>/Tfap2a<tm1Will> PMID:8622766; Tfap2a<tm1Jae>/Tfap2a<tm1Jae> PMID:8622765
- Enpp1 (ectonucleotide pyrophosphatase/phosphodiesterase 1): Enpp1<asj-2J>/Enpp1<asj-2J> PMID:25479107
- Dhx35 (DEAH-box helicase 35): Dhx35<tm1b(EUCOMM)Wtsi>/Dhx35<tm1b(EUCOMM)Wtsi>
- Uncx (UNC homeobox): Uncx<tm1Akis>/Uncx<tm1Akis> PMID:10804169
- Csgalnact1 (chondroitin sulfate N-acetylgalactosaminyltransferase 1): Csgalnact1<tm1.1Migar>/Csgalnact1<tm1.1Migar> PMID:30459452
- Nfix (nuclear factor I/X): Nfix<tm1Aes>/Nfix<tm1Aes> PMID:17353270
- Lama2 (laminin, alpha 2): Lama2<dy>/Lama2<dy> PMID:12044978
- can (cartilage anomaly): can/can PMID:5548212
- Col1a1 (collagen, type I, alpha 1): Col1a1<M1Jrt>/Col1a1<+> PMID:26277094
- Fkbp8 (FK506 binding protein 8): Fkbp8<tm1Kei>/Fkbp8<tm1Kei> PMID:18459960
- Col1a2 (collagen, type I, alpha 2): Col1a2<oim>/Col1a2<oim> PMID:8446583
- Runx3 (runt related transcription factor 3): Runx3<tm1Yg>/Runx3<tm1Yg> PMID:28829946
- dup (dumpy-Oda): dup/dup
- Ift56 (intraflagellar transport 56): Ift56<hop-hpy>/Ift56<hop-hpy>
- Slc39a14 (solute carrier family 39 (zinc transporter), member 14): Slc39a14<tm1Thir>/Slc39a14<tm1Thir> PMID:21445361
- Tent5a (terminal nucleotidyltransferase 5A): Tent5a<em1(IMPC)Ccpcz>/Tent5a<em1(IMPC)Ccpcz>
- Chtop (chromatin target of PRMT1): Chtop<tm1a(EUCOMM)Wtsi>/Chtop<tm1a(EUCOMM)Wtsi>
- Acta1 (actin alpha 1, skeletal muscle): Acta1<tm1Jll>/Acta1<tm1Jll> PMID:12138199
- Pax1 (paired box 1): Pax1<un-i>/Pax1<un-i> PMID:16093716; Pax1<un-ex>/Pax1<un-ex> PMID:19378260; Pax1<tm1Neu>/Pax1<tm1Neu> PMID:9671740
- Zmpste24 (zinc metallopeptidase, STE24): Zmpste24<tm1Otin>/Zmpste24<tm1Otin> PMID:11923874
- Map3k4 (mitogen-activated protein kinase kinase kinase 4): Map3k4<tm1Glj>/Map3k4<tm1Glj> PMID:16199873
- Egr3 (early growth response 3): Egr3<tm1Jmi>/Egr3<tm1Jmi> PMID:9731539; Egr3<tm1Jmi>/Egr3<tm1Jmi> PMID:28829946
- Jsr (jumbled spine and ribs): Jsr/Jsr<+>; Jsr/Jsr<+> PMID:10051313
- Brd2 (bromodomain containing 2): Brd2<em1(IMPC)Wtsi>/Brd2<em1(IMPC)Wtsi>
- Trps1 (transcriptional repressor GATA binding 1): Trps1<tm1.1Shiv>/Trps1<tm1.1Shiv> PMID:12446778
- Vegfa (vascular endothelial growth factor A): Vegfa<tm2Pec>/Vegfa<tm2Pec> PMID:11381259
- Flnb (filamin, beta): Flnb<Gt(RRF239)Byg>/Flnb<Gt(RRF239)Byg> PMID:17635842; Flnb<skm2>/Flnb<skm2> PMID:23979929; Flnb<tm1Vshn>/Flnb<tm1Vshn> PMID:17510210
- Kat14 (lysine acetyltransferase 14): Kat14<tm1a(KOMP)Wtsi>/Kat14<tm1a(KOMP)Wtsi> PMID:24652767
- Dvl2 (dishevelled segment polarity protein 2): Dvl2<tm1Awb>/Dvl2<tm1Awb> PMID:12421720
- Gatm (glycine amidinotransferase (L-arginine:glycine amidinotransferase)): Gatm<tm1.1Isb>/Gatm<tm1.1Isb> PMID:23026748
- Cirsr (corepressor of RBPJ and splicing regulator): Cir1<tm3a(KOMP)Wtsi>/Cir1<tm3a(KOMP)Wtsi>
- Ds (disorganization): Ds/Ds<+> PMID:13587873
- Fgfr3 (fibroblast growth factor receptor 3): Fgfr3<tm1Dor>/Fgfr3<tm1Dor> PMID:8630492; Fgfr3<tm1Led>/Fgfr3<tm1Led> PMID:8601314; Fgfr3<m1J>/Fgfr3<m1J>
- Xrcc5 (X-ray repair complementing 5): Xrcc5<em1(IMPC)Ccpcz>/Xrcc5<em1(IMPC)Ccpcz>
- Asah1 (N-acylsphingosine amidohydrolase 1): Asah1<tm1.2Geno>/Asah1<tm1.2Geno> PMID:29908121
- Magel2 (MAGE family member L2): Magel2<tm1Stw>/Magel2<tm1Stw> PMID:27436578
- Hvf: Hvf/Hvf<+> PMID:30283900
- Lbr (lamin B receptor): Lbr<Gt(XE569)Byg>/Lbr<Gt(XE569)Byg> PMID:18621876
- Zic3 (zinc finger protein of the cerebellum 3): Zic3<tm1Jwb>/Zic3<tm1Jwb> PMID:17127413; Zic3<tm1Jwb>/Y PMID:17127413

Further genes annotated to more specific terms (24):
- Acp2 (acid phosphatase 2, lysosomal)
- Casr (calcium-sensing receptor)
- Cbs (cystathionine beta-synthase)
- Clcn3 (chloride channel, voltage-sensitive 3)
- Col12a1 (collagen, type XII, alpha 1)
- Crtap (cartilage associated protein)
- Elp1 (elongator complex protein 1)
- Grm1 (glutamate receptor, metabotropic 1)
- Hes7 (hes family bHLH transcription factor 7)
- Inha (inhibin alpha)
- Itpk1 (inositol 1,3,4-triphosphate 5/6 kinase)
- kkt (kyphoscoliosis kinked tail)
- Kl (klotho)
- Ky (kyphoscoliosis peptidase)
- Lmna (lamin A)
- Mecom (MDS1 and EVI1 complex locus)
- Mgat2 (mannoside acetylglucosaminyltransferase 2)
- P3h1 (prolyl 3-hydroxylase 1)
- sb (stub)
- Slc6a8 (solute carrier family 6 (neurotransmitter transporter, creatine), member 8)
- Smad3 (SMAD family member 3)
- Son (Son DNA binding protein)
- Syne1 (spectrin repeat containing, nuclear envelope 1)
- Traf4 (TNF receptor associated factor 4)
